CHD1_ENCODE
Homo sapiens, Enrichr library ENCODE and ChEA Consensus TFs from ChIP-X

Set type: target genes near binding peaks of a transcription factor in ChIP experiments

Genes (655):
AAGAB, ADAM10, ADAM9, AEBP2, AFF1, AGO2, AKIRIN1, AKT1S1, AKT2, ALDH4A1, ANAPC13, ANKMY2, ANKRD12, ANKRD13A, ANKRD52, ANLN, ANO6, ANP32E, AP3S1, ARF1, ARF4, ARID1B, ARID3A, ARID3B, ARIH1,
ARL2, ARL6IP6, ARPC2, ARPC4, ARPC5L, ASAH1, ASF1A, ATAD2B, ATF7, ATG12, ATG16L2, ATG2A, ATP1B3, ATP2A2, ATP5PD, ATP6V0C, ATP8A1, ATPSCKMT, ATRNL1, ATXN7L3B, AURKB, BAZ1A, BCCIP, BCL10, BIRC2,
BIRC6, BLOC1S6, BLTP3B, BMPR1A, BMPR2, BNIP1, BPTF, BRAT1, BTAF1, BTF3, BZW1, BZW2, CAB39, CALM1, CALM3, CALR, CAPRIN1, CAPZA1, CATSPERD, CBY1, CCDC28B, CCDC85C, CCDC88A, CCND2, CCT5,
CD151, CD164, CD44, CDC42, CDC42SE1, CDIPT, CDK16, CDK2AP1, CDT1, CEBPG, CENPE, CENPN, CENPP, CEP63, CERS2, CFL1, CFLAR, CGGBP1, CHCHD7, CHIC2, CHMP3, CHTOP, CKS1B, CKS2, CLIC4,
CLK1, CLTC, CMC2, CNOT2, CNOT3, CNOT4, CNOT6, CNOT6L, COMMD6, COPS5, COX20, CPEB2, CPSF2, CRAT, CREB1, CSNK1A1, CSNK2A1, CSPP1, CSTF3, CUL2, CUX1, CWC27, DALRD3, DAP3, DAZAP1,
DBF4, DBP, DCAF5, DCAF8, DCPS, DCUN1D1, DCUN1D3, DDHD1, DDIT3, DDIT4, DDX54, DDX6, DEDD2, DENND3, DENND4B, DGAT2, DHRS3, DIAPH1, DIP2B, DLST, DNAJC14, DOHH, DOT1L, DPM1, DPP9,
DRC8, DTYMK, DUSP14, DUSP16, DUT, DYNLT1, DYRK1A, EBF1, EDEM1, EED, EEF1D, EEF2, EIF1, EIF1AX, EIF2AK3, EIF3B, EIF4ENIF1, EIF5, EIF5A, ELK1, EOGT, EP300, EPC1, EPRS1, ERBIN,
ERO1A, ETV3, EWSR1, FAM120A, FAM20B, FAM43A, FAM53C, FANCI, FANCM, FASTKD4, FBXO11, FBXO33, FBXO36, FBXW4, FCHSD2, FHIP2A, FKBP3, FLCN, FOS, FRAT1, FRAT2, FTL, FUS, G2E3, GABPB1,
GABPB2, GADD45A, GALNT10, GATAD1, GCLM, GDI2, GET3, GIPC1, GIT2, GLUD1, GNB1, GNB2, GNL3, GOLPH3, GOT2, GPATCH2, GPCPD1, GPR108, GPX4, GRAMD1A, GRB2, GRIPAP1, GTF2A1, H2AC20, H2AC21,
H2BC21, H2BC9, H3C7, HCFC1, HDAC1, HDAC2, HECTD1, HERC4, HEXIM2, HIPK1, HIPK3, HIVEP1, HIVEP2, HMGA1, HMGB1, HMGB2, HNRNPDL, HNRNPLL, HNRNPU, HNRNPUL2, HOOK2, HP1BP3, HSP90AA1, HSPA8, HYAL2,
HYI, IER5, IGF2BP3, INO80D, INTS6, IP6K1, IQCH, ISCA1, IST1, ITM2B, IVNS1ABP, JKAMP, JPT1, JUN, JUNB, JUND, KATNBL1, KCNAB2, KCTD2, KDELR1, KDM6A, KDM6B, KIDINS220, KLHL28, KMT2E,
KNTC1, L3HYPDH, LANCL2, LAPTM4A, LBH, LBR, LDHA, LPXN, LRPPRC, LRRC41, LSG1, LSM14A, LUC7L2, LUC7L3, LUZP1, LYRM1, MADD, MAP3K8, MAP7D1, MAPK6, MARK2, MASTL, MAT2A, MAVS, MAZ,
MBLAC1, MBTD1, MDM2, MED13, MED13L, MED14, MEX3C, MFSD11, MGAT2, MGRN1, MINDY1, MIR191, MIR21, MIR210, MIR425, MIRLET7I, MLEC, MLLT11, MLST8, MNT, MOCS3, MORF4L2, MPST, MROH8, MRPL44,
MRPL46, MRPS11, MRPS27, MSL2, MTERF3, MTMR14, MTTP, MYH9, MYL12A, MYL12B, N4BP2, NAB2, NABP1, NAMPT, NARS1, NDFIP1, NDST2, NDUFAF3, NDUFB11, NDUFV3, NFE2L2, NFKB1, NFYA, NIPBL, NKIRAS1,
NKTR, NMD3, NMRAL1, NOCT, NOL8, NOP56, NOTCH1, NPHP4, NRF1, OARD1, OGA, OGT, OSBPL8, OTUD7B, P4HA1, PAFAH1B1, PAFAH1B3, PAXIP1, PBRM1, PCF11, PDIK1L, PDS5A, PER2, PFN1, PHF10,
PHF23, PHKA2, PHRF1, PIGL, PIGV, PIK3R1, PIK3R3, PIM3, PIP4K2B, PITPNC1, PKM, PKNOX1, PLAG1, PLXNA3, PMAIP1, PMVK, PNRC1, POLR1A, POLR1G, POLR2A, POLR2L, POR, PPFIA3, PPIA, PPM1L,
PPP1CC, PPP1R13L, PPP1R9B, PPP2CA, PPP4R3A, PQBP1, PRCP, PRDX2, PRKCI, PRPF38B, PRPF40A, PRUNE1, PSIP1, PSMA7, PTCD2, PTCD3, PTDSS1, PTEN, PTMA, PTOV1, PTP4A1, PTPA, PTPN9, PTPRJ, RAB11B,
RAB21, RAB28, RAC1, RALY, RAP1B, RASSF3, RAVER1, RBBP4, RBBP6, RBBP7, RBM10, RBM3, RBM5, RBM7, REST, RFWD3, RGL2, RHBDD3, RHEB, RHOA, RHOB, RIBC1, RITA1, RLIM, RMND5A,
RNASEK, RNF44, RPL10, RPL14, RPL15, RPL19, RPL22, RPL28, RPL36AL, RPL39, RPLP1, RPN2, RPS15A, RPS26, RPS27L, RPS8, RRM2, RSBN1L, RSRC2, RUSC2, S100A11, SAP18, SARS1, SCAF4, SCAND1,
SCYL1, SDR39U1, SEC16A, SELENOT, SELENOW, SENP6, SEPTIN11, SESN2, SETD2, SETD5, SF3B1, SH3RF1, SHC1, SHLD2, SIGMAR1, SKI, SLBP, SLC16A6, SLC20A1, SLC25A40, SLC30A5, SLC35E2A, SLC3A2, SLC71A1, SLC7A1,
SLC7A5, SLTM, SMAD7, SMC1A, SMC3, SMIM15, SNHG1, SNHG12, SNHG8, SNORA16A, SNORA24, SNORA26, SNORA3A, SNORA44, SNORA61, SNORA70, SNORA81, SNORD104, SNORD110, SNORD12, SNORD2, SNORD32A, SNORD33, SNORD34, SNORD38A,
SNORD45B, SNORD45C, SNORD49A, SNORD49B, SNORD55, SNORD65, SNORD68, SNW1, SNX9, SOD1, SOD2, SPATA17, SPEN, SQSTM1, SREK1IP1, SRRM2, SRSF1, SRSF2, SRXN1, SS18, SS18L1, SSB, ST7L, STAG1, STK35,
STK40, SUGT1, SUMO2, SUPT16H, SYN1, SYVN1, TADA3, TAF15, TAF5, TARDBP, TASOR, TBC1D15, TBC1D17, TCERG1, TCF3, TCP11L2, TCTA, TET2, TEX10, TGFB1, THAP2, THRAP3, THUMPD3, TIGD5, TIMM17B,
TLK2, TM2D2, TMA16, TMEM165, TMEM198B, TMEM222, TMEM260, TMSB4X, TOGARAM1, TOR1AIP1, TP53, TP53BP2, TRAF4, TRAM1, TRDMT1, TRIP12, TRMT10A, TSLIG1, TSPAN4, TST, TTC9C, TUBA1C, UBA1, UBAP2L, UBE2A,
UBE2B, UBE2D2, UBE2J1, UBE2N, UBE2W, UBL3, UBTF, UCHL3, UCK2, UGDH, UIMC1, UPF1, UQCRH, UQCRQ, UROS, USP15, USP3, USP47, USP7, USPL1, UTP18, VIM, VPS36, WASF2, WASL,
WDR20, WDR37, WRAP53, WSB1, WTAP, XPOT, YME1L1, YTHDF3, ZBTB1, ZBTB10, ZBTB25, ZC3H12C, ZC3H15, ZC3H6, ZC3H7B, ZDHHC5, ZFAND3, ZFAND6, ZFC3H1, ZFX, ZKSCAN1, ZMIZ1, ZNF143, ZNF148, ZNF207,
ZNF219, ZNF574, ZNF703, ZNHIT2, ZSWIM6
